Metastatic Renal Carcinoma
Homo sapiens, Harmonizome dataset DisGeNET Gene-Disease Associations

Link: https://www.disgenet.org/browser/0/1/0/C0919989
Set type: disease
Association: gene-disease associations curated from genetic association studies
Measurement: genetic association by data aggregation from genome-wide association and other genetic association studies

Genes (7):
- CXCR4 (C-X-C motif chemokine receptor 4)
- GPC3 (glypican 3)
- KDR (kinase insert domain receptor)
- MET (MET proto-oncogene, receptor tyrosine kinase)
- PTK2 (protein tyrosine kinase 2)
- PXN (paxillin)
- TIMP1 (TIMP metallopeptidase inhibitor 1)
